Organism: Homo sapiens
Source: Human Phenotype Ontology gene annotations

Genes with this phenotype in their diseases (47):
- CRYAB (crystallin alpha B): Alpha-B crystallin-related late-onset myopathy (ORPHA:399058, frequent)
- ALG2 (ALG2 alpha-1,3/1,6-mannosyltransferase): congenital myasthenic syndrome 14 (OMIM:616228, 5/5); Congenital myasthenic syndrome with glycosylation defect (ORPHA:353327, frequent)
- MTAP (methylthioadenosine phosphorylase): diaphyseal medullary stenosis-bone malignancy syndrome (OMIM:112250)
- COL12A1 (collagen type XII alpha 1 chain): Bethlem muscular dystrophy (ORPHA:610, frequent)
- NEB (nebulin): Typical nemaline myopathy (ORPHA:171436, frequent)
- POMT1 (protein O-mannosyltransferase 1): Congenital muscular dystrophy with intellectual disability (ORPHA:370968, frequent); autosomal recessive limb-girdle muscular dystrophy type 2K (OMIM:609308, 5/5); POMT1-related limb-girdle muscular dystrophy R11 (ORPHA:86812, occasional)
- DNA2 (DNA replication helicase/nuclease 2): DNA2-related mitochondrial DNA deletion syndrome (ORPHA:352470, very frequent)
- DGUOK (deoxyguanosine kinase): Adult-onset multiple mitochondrial DNA deletion syndrome due to DGUOK deficiency (ORPHA:329314, frequent)
- DPAGT1 (dolichyl-phosphate N-acetylglucosaminephosphotransferase 1): Congenital myasthenic syndrome with glycosylation defect (ORPHA:353327, frequent)
- TNNT1 (troponin T1, slow skeletal type): nemaline myopathy 5B, autosomal recessive, childhood-onset (OMIM:620386, 3/4)
- COL6A2 (collagen type VI alpha 2 chain): Bethlem muscular dystrophy (ORPHA:610, frequent)
- DUX4L1 (double homeobox 4 like 1 (pseudogene)): Facioscapulohumeral dystrophy (ORPHA:269, frequent)
- LDB3 (LIM domain binding 3): Late-onset distal myopathy, Markesbery-Griggs type (ORPHA:98912, very rare)
- POMK (protein O-mannose kinase): muscular dystrophy-dystroglycanopathy type C12 (OMIM:616094, 2/2)
- DYSF (dysferlin): Distal myopathy with anterior tibial onset (ORPHA:178400, occasional)
- LMNA (lamin A/C): Emery-Dreifuss muscular dystrophy 2, autosomal dominant (OMIM:181350, 1/1)
- SMCHD1 (structural maintenance of chromosomes flexible hinge domain containing 1): Facioscapulohumeral dystrophy (ORPHA:269, frequent)
- CFL2 (cofilin 2): Typical nemaline myopathy (ORPHA:171436, frequent)
- GYG1 (glycogenin 1): polyglucosan body myopathy type 2 (OMIM:616199)
- SGCA (sarcoglycan alpha): autosomal recessive limb-girdle muscular dystrophy type 2D (OMIM:608099, 4/4)
- MYH7 (myosin heavy chain 7): myopathy, myosin storage, autosomal recessive (OMIM:255160, 1/3)
- DUX4 (double homeobox 4): Facioscapulohumeral dystrophy (ORPHA:269, frequent)
- ACTA1 (actin alpha 1, skeletal muscle): Typical nemaline myopathy (ORPHA:171436, frequent)
- POMT2 (protein O-mannosyltransferase 2): Congenital muscular dystrophy with intellectual disability (ORPHA:370968, frequent)
- PLEC (plectin): Plectin-related limb-girdle muscular dystrophy R17 (ORPHA:254361, frequent)
- DAG1 (dystroglycan 1): autosomal recessive limb-girdle muscular dystrophy type 2P (OMIM:613818, 1/1)
- TPM2 (tropomyosin 2): Typical nemaline myopathy (ORPHA:171436, frequent)
- PHKB (phosphorylase kinase regulatory subunit beta): Glycogen storage disease due to liver and muscle phosphorylase kinase deficiency (ORPHA:79240, occasional)
- LARGE1 (LARGE xylosyl- and glucuronyltransferase 1): Congenital muscular dystrophy with intellectual disability (ORPHA:370968, frequent)
- ALG14 (ALG14 UDP-N-acetylglucosaminyltransferase subunit): Congenital myasthenic syndrome with glycosylation defect (ORPHA:353327, frequent)
- OPA1 (OPA1 mitochondrial dynamin like GTPase): Autosomal dominant optic atrophy plus syndrome (ORPHA:1215, frequent)
- GMPPB (GDP-mannose pyrophosphorylase B): Congenital muscular dystrophy with intellectual disability (ORPHA:370968, frequent); autosomal recessive limb-girdle muscular dystrophy type 2T (OMIM:615352, 3/3); Congenital myasthenic syndrome with glycosylation defect (ORPHA:353327, frequent)
- KLHL41 (kelch like family member 41): Typical nemaline myopathy (ORPHA:171436, frequent)
- FKRP (fukutin related protein): Congenital muscular dystrophy with intellectual disability (ORPHA:370968, frequent)
- HSPB8 (heat shock protein family B (small) member 8): myopathy, myofibrillar, 13, with rimmed vacuoles (OMIM:621078, 1/1)
- FDX2 (ferredoxin 2): mitochondrial myopathy, episodic, with optic atrophy and reversible leukoencephalopathy (OMIM:251900, 1/1)
- DNMT3B (DNA methyltransferase 3 beta): Facioscapulohumeral dystrophy (ORPHA:269, frequent)
- GFPT1 (glutamine--fructose-6-phosphate transaminase 1): Congenital myasthenic syndrome with glycosylation defect (ORPHA:353327, frequent)
- COL6A1 (collagen type VI alpha 1 chain): Bethlem myopathy 1A (OMIM:158810); Bethlem muscular dystrophy (ORPHA:610, frequent)
- LMOD3 (leiomodin 3): Typical nemaline myopathy (ORPHA:171436, frequent)
- POPDC1 (popeye domain cAMP effector 1): autosomal recessive limb-girdle muscular dystrophy type 2X (OMIM:616812, 1/3)
- CRPPA (CDP-L-ribitol pyrophosphorylase A): ISPD-related limb-girdle muscular dystrophy R20 (ORPHA:352479, very frequent)
- SGCB (sarcoglycan beta): autosomal recessive limb-girdle muscular dystrophy type 2E (OMIM:604286)
- FRG1 (FSHD region gene 1): Facioscapulohumeral dystrophy (ORPHA:269, frequent)
- PABPN1 (poly(A) binding protein nuclear 1): Oculopharyngeal muscular dystrophy (ORPHA:270, frequent)
- COL6A3 (collagen type VI alpha 3 chain): Bethlem muscular dystrophy (ORPHA:610, frequent)
- MORC2 (MORC family CW-type zinc finger 2): Autosomal dominant Charcot-Marie-Tooth disease type 2Z (ORPHA:466768, occasional)

Further genes annotated to more specific terms (38):
HACD1, LRIF1, PLIN4, TNPO3, ANO5, POLG, MYL2, TRIM32, SMN2, SELENON, HNRNPDL, RRM2B, MAP3K20, MATR3, POLG2, ITGA7, RYR1, GALC, PHKA1, SMN1, TTN, BICD2, VCP, GNE, DNAJB6,
PNPLA2, ABHD5, FLNC, DPM3, SLC25A4, BAG3, MUSK, MT-TE, GDAP1, TPM3, MYOT, TWNK, PSAP

Phenotype: Limb-girdle muscle weakness
Weakness of the limb-girdle muscles (also known as the pelvic and shoulder girdles), that is, lack of strength of the muscles around the shoulders and the pelvis.
Identifier: HP:0003325
Synonyms: Limb girdle weakness; Muscle weakness, limb-girdle; Muscular weakness, limb-girdle
Parent terms: is a Muscle weakness; is a Abnormal appendicular muscle morphology
Child terms with annotated genes: Shoulder girdle muscle weakness (46); Pelvic girdle muscle weakness (38)
